Transcription factor: ZNF606 (zinc finger protein 606)
Species: Homo sapiens
Database: ChEA3 tissue library, lung
Content: genes co-expressed with the factor in samples of this tissue

Co-expressed genes (300):
ZNF432, ZNF528, CTD-2245F17.3, ZNF43, ZNF544, ZNF841, ZNF776, ZNF525, ZNF681, ZNF738, ZNF736, ZNF772, ZNF677, ZNF454, ZNF253, ZNF135, TEX15, CEP97, ZNF417, ZNF28, ZNF84, ZNF676, BNIP3P24, ZNF440, MGA,
ZNF85, OR13Z1P, ZNF418, ZNF610, DYNC2H1, VN2R19P, ZNF813, SIX4, ZNF543, ZNF626, RP11-21I4.2, DNAH2, ZIK1, TRIM33, LRIG2, ZNF229, FRYL, PLK5, UBA6, ZNF549, ZNF730, ZNF714, ZNF833P, ZNF560, ZNF273,
AACSP1, PCDHGB9P, ZNF160, ZNF518B, OR13Z2P, ZNF107, TFDP2, ZSCAN12, DCAF16, SMC1B, ZNF559-ZNF177, ZNF501, ZNF880, CT45A8, ZZZ3, ZNF300, SHOC1, ZNF254, ZNF559, PCDHGA6, ZNF814, ZNF510, ZNF840P, ZNF286A, WDR27,
ZFP2, SLC60A2, ZNF354C, TP53BP1, ZNF141, ASIC4, ZNF74, WDR19, RP11-508N12.3, ZNF329, MED17, ZNF91, MTX3, RIMBP3C, CCDC14, FAM227A, ZNF726, ZNF667, IGSF1, CT45A9, RPL31P1, ZNF702P, DYDC1, ZNF532, ZNF83,
NKAPD1, TUT4, ZKSCAN1, UBN2, GTPBP10, ZNF844, ZNF197, IL17RD, RPGRIP1L, RPL7L1, SLC19A4P, TCAM1P, ZNF727, SLC30A9, ZNF737, GIPR, BNIP3P22, ZNF732, ZNF426, ZNF221, ADGRA3, CEP57L1, VIRMA, DBT, WDR73,
ZNF334, AVL9, MTRNR2L6, OR7E10P, MEX3A, ZFP28, VN1R1, LETMD1, RP11-430H12.2, KMT2A, TRIP11, AC007347.1, PRR14L, PCDHB14, ZNF121, STK36, WDR90, ERCC6, ZNF594, TIGD7, ZNF663P, CCDC40, ZNF789, GS1-165B14.2, TTC3,
KIAA1143, CIPC, ZKSCAN8, RP11-478C6.6, ARHGAP28, SLC27A5, APPBP2, ZNF562, ZSCAN1, RP13-492C18.2, EFNB3, C2orf78, ZNF614, PCDHA7, ZNF100, ZNF93, SNX18P2, ZNF134, ZNF627, PCDHB15, CFAP44, ZBTB37, MTND2P18, SRGAP3, INGX,
AADAT, PIGG, CT45A2, SLFN13, ZNF132, CTD-2331H12.8, THOC5, TDRD9, ZNF845, ZNF264, AP006285.1, AP006285.2, EEF1DP3, ZNF658, AC012065.5, PCNX4, AL354828.2, ANKK1, SULT2A1, AC009237.8, ZNF678, ZNF506, MTBP, ZNF451, SPEF2,
CTD-2561J22.2, IQCC, PAPOLG, RP1-128O3.6, ZFP30, BRIP1, ALMS1, ALG10B, CALN1, GOLGA2P5, PLEKHG4B, RP11-255H23.2, NSUN7, TMEM67, RP4-701O16.5, CTD-2331H12.5, RDH13, TSEN2, TTLL9, ZNF621, ZNF785, EGFEM1P, PEBP1P1, CILP2, ZNF587,
EFHC1, RNF113B, MTRNR2L8, BNIP3P39, RP11-113D6.3, ZNF480, VASH2, ZNF462, NF2, CTA-326K9.1, AC119403.1, PTBP2, ZNF304, TRIM24, TMED8, NUDT4, U2SURP, ZMYM2, HNRNPA1P30, RP11-131O15.2, MICAL3, PCDHA10, CTB-70D19.1, RFC1, UBR5,
ZNF138, ZC3H14, AC083855.5, TOMM22P1, ATP5MGP7, OR55B1P, TOGARAM1, RPS12P5, FNTA, ZNF558, RPL34P29, LAPTM4BP2, RASAL2, MTCO3P27, USP49, C16orf82, AC012671.2, CDH7, ZNF430, RP11-254A17.1, TRAM1L1, ZNF234, PDCD6IPP2, OR7E100P, ZNF790,
GTF2I, LETM1P2, ZNF468, FGD5P1, C10orf71, BNIP3P9, ZFP37, OR7E117P, RIF1, RFX3, PAIP2B, GAPVD1, ZNF514, RP11-669B18.1, ZNF112, RBAK, LMNTD1, CH17-60O17.11, IGHVII-44-2D, VN1R85P, AC007389.2, SPTLC2, CYP4F9P, TRAJ35, PGAP1
